Relations of Homo sapiens MIR217 in curated interaction databases, through Pathway Commons

MIR217 interacts with AGO2 (BioGRID) [PMID 28219405]; FBXO17 (BioGRID) [PMID 35357059].